Organism: Homo sapiens
Source: miEAA, miRWalk Diseases mature

microRNAs (2):
hsa-miR-125a-5p, hsa-miR-489-3p

microRNA set: Head and Neck Neoplasms
